Gene list: C2BBE1
Species: Homo sapiens
Database: Harmonizome dataset CCLE Cell Line Gene CNV Profiles
Description: The C2BBe1 (brush border expressing) cell line was cloned in 1988 from the Caco-2 cell line by limiting dilution. (BRENDA Tissue and Enzyme Source Ontology, BTO_0005156)
Set type: cell line
Association: gene-cell line associations by copy number variation of gene across cell lines
Measurement: copy number variation by microarray

High copy number (632):
KCNE4, CUL3, FAM124B, AP1S3, SERPINE2, MRPL44, WDFY1, SCG2, LGALS9, PPY2P, PYY2, NLK, KRT18P55, ACSL3, TMEM97, IFT20, VMA12, MIR4723, VTN, SEBOX, SARM1, KIFBP, SNORD98, DDX21, DDX50,
TET1, EPHA4, CCAR1, MOGAT1, SGPP2, ASAH2B, A1CF, TBC1D3P5, KSR1, KPNB1, NPEPPS, TBKBP1, TBX21, VPS26A, ZNF664, ZNF664-RFLNA, SLC46A1, POLDIP2, TNFAIP1, SIRT1, HERC4, DNA2, SLC25A16, HNRNPH3, PBLD,
ATOH7, RUFY2, LYRM9, STOX1, FARSB, MIR605, CSTF2T, FAM117B, NOS2, ANXA2P3, SP6, LRRC46, SCRN2, OSBPL7, MRPL10, SRGN, MBL2, MYPN, PCBD1, SGPL1, PRF1, SUPV3L1, HK1, TACR2, CCDC140,
UNC5B-AS1, UNC5B, DNAJC12, PNPO, PRR15L, CDK5RAP3, MIR152, COPZ2, SP2, COL13A1, HKDC1, PAX3, TBATA, FAM24A, NODAL, LRRC20, EIF4EBP2, MRLN, SLC16A9, MIR1203, SNX11, NFE2L1, CBX1, FAM133CP, UBE2D1,
CISD1, TFAM, HUWE1, MIR98, MIRLET7F2, PALD1, TYSND1, AIFM2, SAR1A, DKK1, PRKG1-AS1, LINC01553, CCDC6, NEUROG3, IPMK, LRRTM3, FAM241B, CDK1, TSPAN15, NPFFR1, TMEM26, FAM90A1, FAM86FP, MACROH2A2, PHYHIPL,
FAM13C, ACSF2, CHAD, RSAD1, EPN3, SPATA20, MYCBPAP, CACNA1G-AS1, SPAG9, PPA1, RTKN2, RHOBTB1, CABCOCO1, MIR1296, JMJD1C-AS1, EGR2, ADO, MIR3924, MRPL27, LRRC59, EME1, NRBF2, ARID5B, TLDC2, SAMHD1,
ANK3, EHBP1, FAM238C, XYLT2, REEP3, ANKRD40, ABCC3, LUC7L3, WFIKKN2, TOB1-AS1, TOB1, BICC1, MROH8, MIR10A, HOXB5, HOXB4, TMEM92, JMJD1C, FLJ40194, PHOSPHO1, GNGT2, ABI3, HOXB1, HOXB3, HOXB2,
MAFB, DLX3, DLX4, PPP1R9B, SGCA, H1-9P, COL1A1, HOXB-AS3, HOXB6, HOXB7, HOXB8, PRAC1, MIR3185, HOXB13, PRAC2, TTLL6, MIR196A1, HOXB9, CALCOCO2, GIP, ATP5MC1, SNF8, UBE2Z, IGF2BP1, LOC339568,
SRC, B4GALNT2, ZWINT, SACK1D, RBL1, SAMD14, PDK2, DSN1, PPP1R16B, RAB5IF, TGIF2, TGIF2-RAB5IF, SLA2, MYL9, CACNA1G, SLC32A1, ACTR5, NDRG3, MTRNR2L5, ZNF652, MTCL2, LOC100287792, NGFR, DHX35, BPIFA2,
MAPRE1, RPN2, GHRH, MANBAL, BPIFB2, BPIFB6, LINC00489, BPIFB3, BPIFB4, BLCAP, NNAT, BPIFA3, BPIFA1, ZNF365, BPIFA4P, DNMT3B, ARHGAP40, SGMS1, VSTM2L, ADIG, PHB1, NXPH3, SKAP1, TTI1, BPIFB1,
PRKG1, KIAA1755, CTNNBL1, WFDC8, BPI, RPRD1B, CTNNA3, WFDC6, EPPIN-WFDC6, EPPIN, SPINT3, LBP, TGM2, LPIN3, EMILIN3, PLCG1, WFDC3, SPATA25, ZSWIM1, NEURL2, DNTTIP1, UBE2C, WFDC10A, WFDC11, WFDC9,
TNNC2, ZSWIM3, SPOP, PLTP, CTSA, PCIF1, ACOT8, SNX21, WFDC10B, WFDC13, COMMD7, MIR4755, SUN5, CDK5RAP1, WFDC2, PELI3, EIF2S2, ZNF511, TUBGCP2, ADAM8, UTF1, KNDC1, VENTX, MIR202, ADGRA1,
DPP3, ARHGAP22, ZNF341, TAC4, FLJ45513, KAT7, SLC35B1, LOC149950, C20orf203, AAR2, ROMO1, SNTA1, RPL13AP5, AGAP4, CFAP46, CHMP4B, NECAB3, C20orf144, E2F1, ACTL10, CBFA2T2, SNORA71D, SNORA71A, SNORA60, SNORA71B,
SNORA71C, SNHG11, SNHG17, SNORA71E, TOP1, MAPK8, TMEM273, FAM170B, FAM170B-AS1, RALY, MIR4294, VSTM4, SYS1-DBNDD2, DBNDD2, TP53TG5, SYS1, SLC35H1, CDH22, MMP9, PIGT, ADAMTS14, CD40, ZNF663P, ZNF334, MKRN7P,
OCSTAMP, ELMO2, SPAG4, FUOM, CALY, PRAP1, CPNE1, RBM12, RALGAPB, FAM117A, SPINT4, SLC13A3, LINC01168, TP53RK, SLC2A10, EPB41L1, LRRC18, NORAD, TSPYL3, PLAGL2, POFUT1, CHD6, TIMM23, SCAND1, MATN4,
FRG2B, RBPJL, SDC4, FER1L4, ZNF335, OSER1-DT, OSER1, JPH2, NFS1, ERGIC3, MIR3944, ECHS1, PAOX, REXO2, R3HDML, NXPE4, NXPE1, KIF3B, TOMM34, STK4-DT, YWHAB, PABPC1L, RBM39, NOL4L, CNBD2,
WDFY4, ASXL1, DLGAP4, RIMS4, KCNK15, CCN5, SLC12A5, GDAP1L1, L3MBTL1, SGK2, IFT52, C10orf53, OGDHL, GTSF1L, FITM2, MYBL2, FAM106C, LINC01260, C10orf71, ADA, PXMP4, PKIG, RBM7, DRGX, SRSF6,
NXPE2, ZFAND4, SLPI, KCNS1, WFDC5, STK4, MIR3646, OR13A1, HCK, TM9SF4, ZHX3, TTPAL, ALOX5, SERINC3, EIF6, SACK1C, MMP24, CCM2L, MSMB, USP32P1, NCOA4, HNF4A, WFDC12, PI3, GDF5,
SEMG2, SEMG1, UQCC1, PGBD3, NCOA5, MARCHF8, SLC18A3, CEP250, CHAT, CCDC144A, FRG1BP, DEFB115, DEFB116, MIR3156-1, C20orf173, ASMT, AKAP17A, MAP1LC3A, PROCR, EDEM2, MIR644A, DYNLRB1, WASHC2C, XKR7, DEFB122,
DEFB121, DEFB123, GTPBP6, PLCXD1, ERCC6, DEFB124, REM1, LINC00028, DEFB119, DEFB118, TP53INP2, HMGB3P1, ANKRD30BP3, ASIP, SLC13A2, LINC00102, CD99P1, HTR3A, ACSS2, CD99, MYH7B, MIR499B, MIR499A, NNMT, C11orf71,
TOX2, GSS, MIR3616, TMPRSS5, CLDN25, ZW10, TMEM72, MCTS2, LINC00685, MIR548O2, PHF20, HM13-AS1, HM13, RAB3C, MIR5100, AHCY, ZBTB16, PDRG1, BMS1, NCOA6, PIGU, CXCL12, ID1, MIR3193, XG,
DHRSX, ZBED1, HTR3B, ASMTL-AS1, CSF2RA, MIR3690, SLC25A6, IL3RA, CRLF2, SPRN, LINC00839, ZNF37BP, ZNF22, ZNF22-AS1, RASSF4, DEPP1, USP28, ITCH, PELI1, PPP2R3B, TRPC4AP, ANKK1, MIR4301, DRD2, PLET1,
PTS, HNRNPA3P1, LOC100130539, TTLL9, GGT7, ZNF33B, ZNF485, ZNF32-AS2, ZNF32-AS1, ZNF32, ZNF32-AS3, ASMTL, P2RY8, LINC00619, LINC00840, TEX12, IL18, BCO2, TIMM8B, SDHD, TTC12, NCAM1-AS1, CLEC18C, DUSP15, RSU1P2,
FOXS1, MYLK2, PIH1D2, DLAT, NCAM1, LINC00841, COX4I2, WASHC2A, OR8B4, SHOX, FDXACB1, CFAP68, NKAPD1, CRYAB, C11orf52, DIXDC1, HSPB2-C11orf52, HSPB2, FRMPD2, BCL2L1, CSGALNACT2, RASGEF1A, AGAP6, TPX2, FDX1,
WWOX, ZNF487, FXYD4, HNRNPF, ZNF488, OR8D4, OR6X1, OR4D5, OR6T1, OR6M1, TMEM225, OR10S1, ZNF239, OR8B2, OR8B3, PCDH15, OR8B8, OR8D2, OR10G7, OR10G8, OR10G9, OR10G4, AGAP7P, OR8G1, OR8G5,
OR8D1, ARHGAP20, SEPTIN14P20, LOC100131496, MIRLET7A2, MIR100, VWA5A

Low copy number (784):
SMIM8, CACNG8, IRAK3, MIR935, TRMT13, CACNG7, DORIP1, LINC00923, TLE1, VPS13A-AS1, RPSAP9, RFK, FOXB2, TLE4, VPS13A, PSAT1, CEP78, PCA3, ZFAND5, CARNMT1, C9orf40, GDA, MIR548AU, ALDH1A1, FLJ20518,
ANXA1, TOGARAM1, MIR204, PABIR1, PRKACG, SMC5-DT, MAMDC2-AS1, CFAP95-DT, SMC5, PTAR1, BANCR, ENTREP1, PTGER4P2-CDK2AP2P2, TMEM252, LOC100129620, PGM5, TRPM6, CTSE, PRPF39, ARFGEF3, KLHL28, C9orf57, RORB, CEMIP2, TJP2,
KLF9, FAM27C, FAM74A3, SPATA31A3, ZNF658, FAM27B, AQP7P1, PLLP, GNAQ, LOC284080, HIVEP3, ABHD17B, NMRK1, C9orf85, TMC1, ITGA3, CFAP95, OSTF1, FGF7P6, FXN, FOXD4L5, PRUNE2, ANKRD20A1, LOC642929, AQP7P3,
MIR514A1, ANKRD20A4P, HBG2, TRPM3, GNA14, FOXD4L3, ADAMTS12, ZNG1E, TMCO2, RLF, CAP1, MFSD2A, LOC642236, ZFHX3, APBA1, MTF1, C1orf122, YRDC, MANEAL, CDH1, LOC100132352, EDN2, PRKCG, PPT1, SNORA55,
BMP8A, HEYL, ZMPSTE24, SLFNL1, SLFNL1-AS1, CTPS1, NDUFS5, CITED4, COL9A2, MYCL, TRIT1, SCMH1, ZFP69B, ZNF684, EXO5, NT5C1A, PABPC4, PPIEL, MIR5581, SNIP1, DNALI1, GNL2, RSPO1, EPHA10, MEAF6,
AIRIM, CDCA8, FHL3, UTP11, POU3F1, INPP5B, SF3A3, ZC3H12A, MIR30E, PPIE, NFYC-AS1, STK40, CSF3R, EVA1B, MNMIP1, MACF1, MIR30C1, OSCP1, MRPS15, KCNQ4, SMAP2, RHBDL2, RRAGC, MYCBP, GJA9-MYCBP,
GJA9, PIP5K1B, ZFP69, RSPO2, NEK11, DLGAP3, ZMYM1, ZMYM6, GJA4, GJB3, GJB4, GJB5, SFPQ, MIR3659, LINC01343, LITATS1, THRAP3, C1orf216, GCNT1, CLSPN, NCDN, COL8A2, ADPRS, AGO1, MAP7D1,
ZMYM4, RIMS3, MIR4255, HPCAL4, TEKT2, TM2D1, MIR4711, TMEM35B, LOC653160, SMIM12, CYP2J2, MIR3605, PHC2, ZNF362, ZSCAN20, TRIM62, AK2, AZIN2, TMEM54, HPCA, LOC440896, TFAP2E, PSMB2, PRKAA2, HMGB4,
TACSTD2, TRAPPC3, KIAA0319L, BMP8B, NFYC, OXCT2, LSM10, PLPP3, DLEU2L, ALG6, FOXD3, USP1, L1TD1, S100PBP, RNF19B, FNDC5, TMEM61, MIR4426, LOC100507634, MIR4422, C8B, AGO4, CSMD2-AS1, AGO3, MYSM1,
ITGB3BP, MIR4794, RPE65, DEPDC1, ANGPTL3, ATG4C, ANKRD13C-DT, CTH, HOOK1, C1orf87, MIR1262, NHSL3, YARS1, FAM151A, TINAGL1, TSLIG1, RBBP4, BSND, ZBTB8B, LINC01226, PEF1, TSSK3, FAM229A, BSDC1, FYB2,
SRSF11, JUN, ANKRD13C, PRDM16, TTC4, ZNG1F, FOXD4L6, EFCAB7, SERBP1, IL12RB2, MIR3671, MIR101-1, ZRANB2-DT, DNAJA1P5, PGM5P2, PGM1, JUN-DT, FABP3, GADD45A, DIRAS3, IL23R, MIR3117, INSL5, SYNC, TAF1B,
HCRTR1, FAM167B, SCN3B, ZBTB8A, SERINC2, MROH7, USP24, HDAC1, MARCKSL1, C8A, PIN1P1, LRRC40, PCYT1B, MROH7-TTC4, GRIK3, ZRANB2, MIR186, IQCC, EIF3I, DCDC2B, MTMR9LP, TMEM234, CCDC28B, DOCK7, LINC00466,
DYNLT5, MIR4254, ZCCHC17, SNRNP40, NKAIN1, COL16A1, GNG12, C1orf141, DNAI4, TMEM39B, PTP4A2, MRPL37, YIPF1, TCEANC2, DIO1, LDLRAD1, MIR4781, TMEM59, IFT25, CYB5R5, SLC25A3P1, DMRTB1, LRRC42, SYK, LCK,
TTC22, OMA1, MIR5095, KHDRBS1, AKIRIN1, PCSK5, IFI44, ZRANB2-AS1, TXLNA, AK4, SPOCD1, VCAM1, ADGRB2, LHX8, ERICH1, ASB17, ACADM, SLC35D1, PTPDC1, MIR4291, BARX1, PIGK, NUTM2F, LINC02603, SLC71A2,
MIRLET7A1, MIRLET7F1, MIRLET7D, VAV3-AS1, SGIP1, MIER1, KPNA6, NDC1, MECR, FAM120AOS, NINJ1, HSD52, IFI44L, ANKRD19P, BICD2, FGD3, DNAJB4, NOL8, LINC00475, GIPC2, SNORA84, MIR3651, OGN, LOC100128361, PRMT6,
UBE2U, MIR553, LRRC39, GPR88, LINC01349, RAVER2, ZNF697, SNORD45A, SNORD45C, EXTL2, MSH4, HSD3B1, ZNF169, LOC100132077, ZZZ3, HAO2, TMEM200B, LRP8, CDCP2, DPH5, FUBP1, NEXN, FAM120A2P, ASPN, OMD,
SUSD3, LOC100128076, IPPK, PCSK9, PARS2, OLFM3, RTCA, DBT, FDFT1, GNG5, RPF1, UOX, SNORD103C, SDC3, RABGGTB, SNORD45B, CACHD1, LINC00622, USP33, FLJ31662, CNN3, ABCD3, ERICH3, SLC30A7, LOC340017,
TRIP13, HSD3B2, WARS2, TBX15, PUM1, SRSF4, SSBP3, SLC28A3, HNRNPK, QNG1, MIR7-1, S1PR1, PHF2, WNK2, FAM120A, PTPRU, ZNF484, MIR4423, SNHG12, SNORA44, SNORA16A, SNORA61, SNORD99, RAB42, RNU11,
TAF12, TRNAU1AP, OPRD1, C1orf146, BTBD8, EPHX4, SSX2IP, SAMD13, DNASE2B, MCOLN3, FPGT, RNU5D-1, RNU5E-1, LRRC7, CDC14A, SNORD103A, SNORD103B, ARHGAP29, ST6GALNAC5, RWDD3, TLCD4, LOC729970, F3, GSTM5, EPS8L3,
GSTM3, TTLL7, ISCA1, ODF2L, CLCA1, ZNHIT6, GKAP1, RMI1, EPB41, GCLM, MIR760, NFIA, GFI1, MIR4670, LRRIQ3, SPTLC1, NFIL3, LOC100129046, LOC646626, BCL10, C1orf52, YTHDF2, GMEB1, TUT7, XKR8,
ATP5IF1, RPA2, PPP1R8, SCARNA1, THEMIS2, DNAJC8, LINC01364, LMO4, STX12, EYA3, LINC01140, LOC100129316, SPATA31D4, SPATA31D5P, MCOLN2, HSP90B3P, CDC7, ADGRL4, PTGFR, DNTTIP2, MED18, ROR1, MATN1-AS1, HENMT1, IDNK,
UBQLN1, ALX3, UBL4B, ZNF326, GEMIN8P4, PTBP2, SESN2, GADD45G, SH3GLB1, LRRC8B, LRRC8C-DT, LRRC8C, LOC100129138, NAA35, KIF27, CCN1, GNAT2, MIR197, LOC100506834, GAS1, EEIG2, GPSM2, MIGA1, CLCA3P, ROR2,
ECM2, MIR3910-2, MIR3910-1, AUH, S1PR3, MIR4289, LOC286238, FNBP1L, SYDE2, RNPC3, CSF1, RPAP2, SPATA31D3, SPATA31D1, GBP1P1, CTBS, PSRC1, CELSR2, SARS1, MYBPHL, GPR61, CYB561D1, ATXN7L2, SYPL2, GNAI3,
MIR2682, MIR137, PSMA5, MIR4290, PRPF38B, SCARNA2, TMEM167B, MATN1, TAF13, GBP7, SLC6A17, ACTG1P4, AHCYL1, STRIP1, ADGRL2, RBM15, PHACTR4, AMY2B, LINC01501, CKS2, MIR3153, AMPD2, SPATA42, GTF2B, GOLM1,
GASK1B, CLCA2, LOC494127, LINC02872, SPATA31C2, NAIP, SMPDL3B, CDK20, PRKACB, PTAFR, FAM76A, GLMN, MGC27382, SELENOF, DR1, BARHL2, LPAR3, LINC01555, SORT1, ZNF644, SLC44A3, AMIGO1, MIR137HG, DNAJC6, LOC286370,
FNDC7, CFAP276, ELAPOR1, GBP1, GBP2, GBP5, LOC100131564, NUDT4B, RASEF, KCNA2, KCNA3, CYMP, PROK1, LAMTOR5, SECISBP2, CTSLP8, RBMXL1, PKN2, DPYD-AS1, LOC389765, SPATA31E1, LOC392364, TSHB, TSPAN2, HFM1,
GUSBP9, CENPP, BRDT, NXNL2, SNHG3, RCC1, MAB21L3, DHCR24, HS2ST1, GBP6, KCNA10, SNORD21, SNORA66, RPL5, LOC729987, TMED5, CCDC18, PGM5-AS1, GBP4, LOC440600, PLPPR5, SLC16A4, DIRAS2, KYAT3, UNQ6494,
ADGRB3, MIR4420, CTSL, CTSL3P, LOC440173, CIMAP3, DNAI3, NHLH2, TIGD5, SLC22A15, ATP1A1, ATP1A1-AS1, FGGY, MOV10, TAFA3, PPM1J, RHOC, CAPZA1, AKR7A2P1, SLC16A1, PTGER3, LOC643441, DDAH1, LRRC8D, MTF2,
SPAG17, KCNC4, PATJ, EVI5, DIPK1A, CD53, LRIF1, CEPT1, DRAM2, SEMA4D, C9orf153, CSDE1, NRAS, LOC391322, GSTT1, SIKE1, CHI3L2, EEF1D, AP4B1-AS1, BCL2L15, PTPN22, KANK4, SHC3, NTRK2, SPIN1,
SNX7, CD2, PYCR3, CD58, VANGL1, MIR320B1, MIR4256, LDC1P, PHTF1, CIMAP2, CTTNBP2NL, MIR942, TRIM45, TTF2, MAN1A2, STXBP3, WDR3, GDAP2, CLCA4, DENND2D, BCAS2, TRIM33, AGTPBP1, SYCP1, DENND2C,
AMPD1, DCLRE1B, AP4B1, RSBN1, IARS1, WDR77, OVGP1, C1orf162, ATP5PB, RAP1A, LINC01160, INKA2-AS1, DDX20, CASQ2, WNT2B, ST7L, VTCN1, SLC35A3, TAS2R43, HSD3BP4, HIPK1, MIR5698, PLPPR4, CARD19, NGF,
TNNI3K, LAPTM5, INKA2, COL11A1, SLC71A1, MAGI3, TENT5C, GSTM4, FPGT-TNNI3K
